Organism: Mus musculus
Source: MSigDB 2026.2.Mm, GO biological process

Members (118):
A2m, Acod1, Adar, Arg1, Arrb2, Atg12, Atg5, Aurkb, Banf1, Cactin, Ccr1, Cd96, Ceacam1, Cep63, Clec12b, Clec2d, Cnot7, Crk, Dcst1, Ddx39a, Dhx58, Dnaja3, Drd2, Dtx4, Dusp10,
Eif4e2, Fam3a, Frk, Gfer, Gigyf2, Grb2, Grn, Havcr2, Ifi207, Igf2, Igtp, Inpp5d, Ins1, Ins2, Irak3, Irgm1, Irgm2, Isg15, Klrb1b, Klrd1, Klre1, Lgals9, Lyar, Mcoln1, Mettl3,
Mmp12, Mtor, Mul1, Nectin2, Nectin4, Nlrc3, Nlrc5, Nlrp4a, Nlrp4b, Nlrp4c, Nlrp4e, Nlrp4f, Nlrx1, Nmi, Oas1a, Oas1c, Oas1d, Oas1e, Oas1f, Oas1h, Oas3, Otop1, Parp1, Parp14, Pim1,
Pparg, Ppp3cb, Ptpn2, Ptpn6, Pvr, Ranbp2, Rps19, Samhd1, Serpinb9, Serpinb9b, Serpinb9c, Serpinb9d, Serpinb9e, Serpinb9f, Serpinb9g, Serpinb9h, Serping1, Sfn, Sh2d1b1, Sh2d1b2, Slamf8, Smim30, Smpdl3b, Stat2, Susd4,
Tap1, Tap2, Tgfb1, Tigit, Tnfaip3, Trafd1, Trex1, Trim21, Ttll12, Tyro3, Usp15, Usp18, Usp38, Vsig4, Ythdf2, Ythdf3, Ywhaz, Zdhhc18

Gene list: GOBP_NEGATIVE_REGULATION_OF_INNATE_IMMUNE_RESPONSE
negative regulation of innate immune response
Exact source: GO:0045824
